Organism: Homo sapiens
Source: ChEA3 tissue library, lymphatic
Content: genes co-expressed with the factor in samples of this tissue

Co-expressed genes (300):
CTA-276O3.4, C5AR1, ADGRE2, AC131263.1, SIPA1L1, MGRN1, RP11-253I19.4, MTRNR2L7, AC004824.1, AC004824.2, AC107081.1, AKR1B10P2, IL1B, COX7CP1, ZBTB21, RP3-453I5.2, RP11-1113L8.6, CTB-20D2.1, RP11-109N23.5, RP11-478C6.4, NFKB1, MTRNR2L6, RP11-603J24.9, RP11-201O14.2, RP3-425C14.6,
EREG, AC007347.1, RP11-712B9.6, RP11-182I10.1, AC073657.1, MTCO2P2, TNFAIP6, AL353662.1, AL132640.1, WHAMM, MTRNR2L5, RPL21P123, IQCF3, ABCA1, ZNF280C, CBL, RUBCN, BACH1, CD44, AC011742.3, GABRB2, RP11-792A8.3, HIVEP2, AC005086.1, RP13-130D24.1,
ABCB11, IGKV3D-7, EBAG9P1, TPM4P1, RP11-46H11.2, RPS17P5, OTUD4, STC1, SPATA1, ZNF562, GJB2, RP11-62J1.3, SLC12A6, RP1-223H12.5, ZNF571, VMP1, KDM7A, TNFRSF1B, CTC-454I21.3, UBE3D, RNF111, AL590762.11, RP11-188C12.2, IL1RN, PTH2R,
AC004953.1, PIAS1, ATXN7, MEFV, AC010522.1, OCLM, SHOC1, MGAT4EP, NDE1, NONOP2, RP11-588L15.1, AL645728.1, SNRPGP4, IGKV3-20, MTRNR2L2, CYP2B7P, SC22CB-1E7.1, PAPOLG, ATP13A3, MTATP8P2, OR7A5, RP11-231P20.6, AL596220.1, CDH18, RP11-333E13.2,
AP000936.1, FCAR, CTC-435M10.3, CD55, ZNF416, SCGB3A2, TMEM105, ADAMTS9, AC092933.4, PABPC1P3, TET2, ZNF284, CNBD2, TRAJ4, MTRNR2L13, BLTP3B, TENT4B, RP11-491H9.4, RP11-300D11.3, NECTIN4-AS1, CTD-3006G17.2, STK31, NAP1L6P, AL022397.1, USP36,
PROK2, OR52U1P, FBXL20, PABPC1P1, SLC26A8, RP11-77K12.7, MTRNR2L10, GLIS3, AP001052.1, AMD1P4, AL365202.1, PFKFB3, RP11-266I3.1, JARID2, CH17-60O17.11, IGHVII-44-2D, SDE2, OPRM1, FAM9B, TRAJ30, DNAJC19P5, SLC2A3, RP11-417N10.5, RP11-531F16.3, MTRNR2L8,
DNAJB7, AC073072.1, RP11-15P13.1, SPEN, RP11-829H16.5, RBMY2FP, RP11-573M3.3, AC090154.1, IGKV1D-16, RHOG, AF111168.1, RBBP8P1, RP11-30L15.4, SRSF12, RP11-423E7.1, PKNOX1, TRAJ17, RP11-544M22.3, RP5-1073F15.1, PNPLA5, PHACTR2P1, AGO2, RP11-462B18.1, MTRNR2L11, CTHRC1P1,
RP4-673D20.5, CTD-2370N5.3, TUBB4BP2, MIPEPP1, MKI67P1, AL691477.1, AP000662.9, AC006195.2, KLF3P1, IFNA5, OR8S1, AP001258.5, ADCY2, EIF2S2P5, HOOK3, NDUFA8P1, RPS20P15, KDM6B, AC016894.1, IGKV3D-20, AC136289.1, ARFGEF2, AKR1B15, SDHDP2, TNIP3,
ARHGAP19-SLIT1, PPM1D, RP11-142L1.3, CYCSP32, AC062016.2, RP11-662B19.1, ZNF519P4, RPL26P35, PPP1R13B, RP11-109M19.4, RP11-378G13.2, CXCL1, MTNR1B, RP11-807E13.2, KAT6A, TBX4, UPF3AP3, CTB-10G5.1, MYL12BP2, MTND4P23, FRAT1, PXT1, CTD-2623N2.3, NPAP1, AC008074.1,
HK2, ZIK1P1, CFL1P1, RP11-883G10.1, AC008914.1, AC005086.2, IL1A, AANAT, AC013267.1, RP11-708L7.9, RPS3P2, AL355480.2, STX8P1, CCR7, RP11-428L21.2, TMPPE, LTV1P1, CD300E, MAPK6P3, SSH2, REL, RP11-212D19.5, AP1S3, RP1-27O5.3, RLF,
RP11-96O20.4, ACP7, KRT8P34, RP11-383F6.1, FAM221B, NSRP1P1, AL356289.1, HNRNPA1P3, CFAP206, PLSCR2, FAM197Y6, LHX4, AKR1D1, CABLES2, NECAP1, PSEN1, CYCSP55, RPL12P18, LRRC8C, CCNI, XPO6, ZG16, OR7E115P, RP11-684B2.3, CTC-308K20.4,
RP11-1109M24.14, TMEM127, MTND3P1, VENTXP4, ZBTB6, UBE2CP2, HMGN1P36, PIWIL2, RPS4XP14, BCL2L12, TRAJ8, RP11-383J24.2, RP11-668G10.2, RPL23AP35, PROSER3, PSMD10P1, RTBDN, RP11-114G11.3, NSD3, ATP8B3, PNLIPP1, MEGF11, RP4-631H13.6, HIF1A, BNIP3P27

Transcription factor: MXD1 (MAX dimerization protein 1)
